C5orf38
Homo sapiens, miEAA, miRTarBase mature

microRNAs (14):
- hsa-miR-6870-5p
- hsa-miR-7106-5p
- hsa-miR-3689d
- hsa-miR-6825-5p
- hsa-miR-7111-5p
- hsa-miR-4723-5p
- hsa-miR-1292-3p
- hsa-miR-6769b-5p
- hsa-miR-765
- hsa-miR-5698
- hsa-miR-6746-3p
- hsa-miR-6851-5p
- hsa-miR-6134
- hsa-miR-6769a-5p
